Organism: Homo sapiens
Source: Human Phenotype Ontology gene annotations

Genes with this phenotype in their diseases (6):
- ACTA1 (actin alpha 1, skeletal muscle): Severe congenital nemaline myopathy (ORPHA:171430, occasional)
- ADGRG6 (adhesion G protein-coupled receptor G6): lethal congenital contracture syndrome 9 (OMIM:616503, occasional)
- KLHL40 (kelch like family member 40): Severe congenital nemaline myopathy (ORPHA:171430, occasional)
- NEB (nebulin): Severe congenital nemaline myopathy (ORPHA:171430, occasional)
- KLHL41 (kelch like family member 41): Severe congenital nemaline myopathy (ORPHA:171430, occasional)
- LMOD3 (leiomodin 3): Severe congenital nemaline myopathy (ORPHA:171430, occasional)

Further genes annotated to more specific terms (128):
ABL1, ADAMTS2, ADAMTSL2, ADAT3, ALDH1A2, ALG9, AMOTL1, ANAPC7, AR, ARID1B, ARID2, ASNS, B3GAT3, BRD4, CD96, CDC42BPB, CHRNG, CHST3, CHUK, COX7B, CPLX1, CTBP1, DACT1, DHCR7, DIS3L2,
DLL3, DNAJC19, EFEMP1, EFEMP2, EFNB1, ERF, FLNA, GATA4, GATA6, GDAP1, GLI3, GNB2, GNE, GPC3, GPC4, HCCS, HDAC4, HDAC8, HES7, HOXD13, HYAL2, HYLS1, IGHMBP2, KCNA1, KDM3B,
KDM6A, KIAA0586, KIF7, KMT2D, LETM1, LFNG, LONP1, LRP2, LTBP4, MAF, MAFB, MAMLD1, MAP3K7, MAU2, MCTP2, MED12, MED16, MEGF10, MEGF8, MESP2, MID1, MN1, MTHFR, MTM1, MYCN,
MYOD1, MYRF, MYT1L, NDUFAF5, NDUFB11, NELFA, NIPBL, NOTCH3, NR2F2, NSD2, PBX1, PCNA, PIGG, PIGN, PLOD3, PLS3, POGZ, POLR1A, PORCN, PPM1D, PSKH1, RAD21, RARB, REEP1, RIPPLY2,
RLIM, RPS26, RPS28, RSPO2, SEC31A, SF3B4, SH2B1, SIN3A, SLC2A10, SMAD2, SMARCB1, SMC1A, SMC3, STAG2, STRA6, TBX6, TRAIP, TRIP4, TRRAP, UNC13A, VANGL2, WLS, WNT3, WNT4, WNT7B,
WT1, ZFPM2, ZNF699

Phenotype: Abnormality of the diaphragm
Any abnormality of the diaphragm, the sheet of skeletal muscle that separates the thoracic cavity from the abdominal cavity.
Identifier: HP:0000775
Synonyms: Diaphragm issues; Diaphragmatic defect
Parent terms: is a Abnormal axial muscle morphology
Child terms with annotated genes: Congenital diaphragmatic hernia (109); Denervation of the diaphragm (2); Diaphragmatic eventration (22); Aplasia/Hypoplasia of the diaphragm (5); Abnormal hemidiaphragm morphology (8)
